protein complex oligomerization (GO:0051259)
Homo sapiens, miEAA, GO Annotations indirect mature

microRNAs (218):
hsa-miR-520g-5p, hsa-miR-144-3p, hsa-miR-6513-3p, hsa-miR-1304-3p, hsa-miR-6858-5p, hsa-miR-1207-5p, hsa-miR-3925-5p, hsa-miR-29b-3p, hsa-miR-19b-3p, hsa-miR-519c-5p, hsa-miR-5003-5p, hsa-miR-24-3p, hsa-miR-4689, hsa-miR-670-5p, hsa-miR-516a-3p, hsa-miR-5582-5p, hsa-miR-5089-5p, hsa-miR-27b-3p, hsa-miR-301b-3p, hsa-miR-4720-3p, hsa-miR-3922-5p, hsa-miR-3611, hsa-miR-3650, hsa-miR-3661, hsa-miR-3194-5p,
hsa-miR-4322, hsa-miR-185-5p, hsa-miR-4271, hsa-miR-216a-3p, hsa-miR-550b-2-5p, hsa-miR-4295, hsa-miR-93-5p, hsa-miR-221-5p, hsa-miR-3911, hsa-miR-25-3p, hsa-miR-3909, hsa-miR-548ao-5p, hsa-miR-629-3p, hsa-miR-520c-5p, hsa-miR-3156-3p, hsa-miR-5100, hsa-miR-4780, hsa-miR-6783-5p, hsa-miR-147a, hsa-miR-5196-5p, hsa-miR-4433b-3p, hsa-miR-3123, hsa-miR-454-3p, hsa-miR-4753-5p, hsa-miR-106b-5p,
hsa-miR-4676-5p, hsa-miR-200b-3p, hsa-miR-4279, hsa-miR-4465, hsa-miR-642a-5p, hsa-miR-10b-3p, hsa-miR-652-3p, hsa-miR-149-5p, hsa-miR-4747-5p, hsa-miR-136-5p, hsa-miR-98-5p, hsa-miR-32-5p, hsa-miR-3148, hsa-miR-27a-3p, hsa-miR-7161-5p, hsa-miR-644a, hsa-miR-6758-5p, hsa-miR-515-5p, hsa-miR-338-5p, hsa-miR-4469, hsa-miR-329-3p, hsa-miR-4284, hsa-miR-1237-3p, hsa-miR-523-5p, hsa-miR-500b-3p,
hsa-miR-4682, hsa-miR-6869-5p, hsa-miR-4534, hsa-miR-615-3p, hsa-miR-19a-3p, hsa-miR-183-5p, hsa-miR-4286, hsa-miR-139-3p, hsa-miR-337-3p, hsa-miR-548an, hsa-miR-335-5p, hsa-miR-215-5p, hsa-miR-9-5p, hsa-miR-4306, hsa-miR-518f-5p, hsa-miR-1243, hsa-miR-4265, hsa-miR-8073, hsa-miR-1260b, hsa-miR-548c-3p, hsa-miR-548ax, hsa-miR-5571-3p, hsa-miR-6124, hsa-miR-3919, hsa-miR-23a-3p,
hsa-miR-1976, hsa-miR-17-5p, hsa-miR-128-3p, hsa-miR-1178-5p, hsa-miR-10a-5p, hsa-miR-3177-5p, hsa-miR-20b-5p, hsa-miR-518e-5p, hsa-miR-519b-5p, hsa-miR-362-3p, hsa-miR-6780b-5p, hsa-miR-3117-5p, hsa-miR-4301, hsa-miR-4677-3p, hsa-miR-4804-3p, hsa-miR-15b-5p, hsa-miR-8082, hsa-miR-3928-3p, hsa-miR-6852-3p, hsa-miR-26a-5p, hsa-miR-6889-3p, hsa-miR-1285-5p, hsa-miR-4795-5p, hsa-miR-578, hsa-miR-2467-5p,
hsa-miR-141-5p, hsa-miR-142-5p, hsa-miR-658, hsa-miR-3977, hsa-miR-376c-3p, hsa-miR-623, hsa-miR-130b-3p, hsa-miR-519d-3p, hsa-miR-4667-3p, hsa-miR-130a-3p, hsa-miR-6858-3p, hsa-miR-187-3p, hsa-miR-3614-3p, hsa-miR-301a-3p, hsa-miR-4296, hsa-miR-375-3p, hsa-miR-6856-5p, hsa-miR-1229-3p, hsa-miR-575, hsa-miR-4685-3p, hsa-miR-192-5p, hsa-miR-3688-3p, hsa-miR-26b-5p, hsa-miR-526a-5p, hsa-miR-92a-3p,
hsa-miR-519a-5p, hsa-miR-339-5p, hsa-miR-4725-3p, hsa-miR-873-5p, hsa-let-7b-5p, hsa-miR-653-3p, hsa-miR-7158-5p, hsa-miR-320a-3p, hsa-miR-6727-3p, hsa-miR-758-3p, hsa-miR-526b-5p, hsa-miR-203a-3p, hsa-miR-6780b-3p, hsa-miR-1297, hsa-miR-8087, hsa-miR-423-3p, hsa-miR-92b-3p, hsa-miR-124-3p, hsa-miR-2115-5p, hsa-miR-3666, hsa-miR-16-1-3p, hsa-miR-4533, hsa-miR-574-5p, hsa-miR-5093, hsa-miR-6749-3p,
hsa-miR-200c-3p, hsa-miR-6747-3p, hsa-miR-16-5p, hsa-miR-516b-3p, hsa-miR-1257, hsa-miR-25-5p, hsa-miR-188-3p, hsa-miR-631, hsa-miR-3915, hsa-miR-3681-3p, hsa-miR-15a-5p, hsa-miR-34a-5p, hsa-miR-29a-3p, hsa-miR-20a-5p, hsa-miR-548u, hsa-miR-429, hsa-miR-195-5p, hsa-miR-8062, hsa-miR-3942-3p, hsa-miR-6807-5p, hsa-miR-4686, hsa-miR-410-3p, hsa-miR-155-5p, hsa-miR-4716-5p, hsa-miR-4287,
hsa-miR-522-5p, hsa-miR-519e-5p, hsa-miR-4635, hsa-miR-518d-5p, hsa-miR-1470, hsa-miR-4756-3p, hsa-miR-7162-5p, hsa-miR-7845-5p, hsa-miR-513a-5p, hsa-miR-31-5p, hsa-miR-4722-3p, hsa-miR-122-5p, hsa-miR-193b-3p, hsa-miR-6867-5p, hsa-miR-1260a, hsa-miR-1224-5p, hsa-miR-331-3p, hsa-miR-21-5p
